BUB1 (BUB1 mitotic checkpoint serine/threonine kinase)
Homo sapiens, KEA3, Cheng.KSIN library

Content: kinase-substrate interactions compiled by Cheng and colleagues

Substrates (34):
- CSRP3 (cysteine and glycine rich protein 3)
- BUB3 (BUB3 mitotic checkpoint protein)
- LAS1L (LAS1 like ribosome biogenesis factor)
- SMARCA4 (SWI/SNF related BAF chromatin remodeling complex subunit ATPase 4)
- PPIE (peptidylprolyl isomerase E)
- ZYX (zyxin)
- MDM2 (MDM2 proto-oncogene)
- CDC20 (cell division cycle 20)
- CSDC2 (cold shock domain containing C2)
- PAXBP1 (PAX3 and PAX7 binding protein 1)
- NOC2L (NOC2 like nucleolar associated transcriptional repressor)
- PPP1R13L (protein phosphatase 1 regulatory subunit 13 like)
- SMPX (small muscle protein X-linked)
- CENPS (centromere protein S)
- IRF3 (interferon regulatory factor 3)
- PPP1R8 (protein phosphatase 1 regulatory subunit 8)
- HCLS1 (hematopoietic cell-specific Lyn substrate 1)
- PPP2R5D (protein phosphatase 2 regulatory subunit B'delta)
- BCL3 (BCL3 transcription coactivator)
- AIRE (autoimmune regulator)
- NUCLEOLIN (nucleolin multifunctional protein)
- PHAX (phosphorylated adaptor for RNA export)
- XRCC1 (X-ray repair cross complementing 1)
- NUP35 (nucleoporin 35)
- ZFP36 (ZFP36 zinc finger CCCH-type)
- MYRF (myelin regulatory factor)
- MLX (MAX dimerization protein MLX)
- LIG1 (DNA ligase 1)
- TOX (thymocyte selection associated high mobility group box)
- ZNF765 (zinc finger protein 765)
- UBE2A (ubiquitin conjugating enzyme E2 A)
- TERF2IP (TERF2 interacting protein)
- MDM4 (MDM4 regulator of p53)
- STIP1 (stress induced phosphoprotein 1)
